# S-formylglutathione hydrolase activity

Organism: Gallus gallus
Source: Gene Ontology annotations
Aspect: molecular function
Evidence codes: IBA biological aspect of ancestor; IEA electronic annotation

Catalysis of the reaction: S-formylglutathione + H2O = formate + glutathione + H+.

Genes annotated directly (1):
- ESD (esterase D): enables, IEA; IBA

Identifier: GO:0018738
Parent terms: is a thiolester hydrolase activity
